# Cerebellar ataxia, Cayman type ORPHA:94122

Organism: Homo sapiens
Source: Enrichr library Orphanet Augmented 2021
Set type: genes associated with a disease
Resource: http://www.orphadata.org/

Genes (101):
SYP, TMEM145, EFR3B, CACNA1B, SLC4A8, GABRA1, CNTN2, CACNG8, NRXN1, NXPH1, CLVS2, NSG2, HRH3, SVOP, PTCHD1, TTYH1, RFX4, VSTM2A, ZDHHC22, GABRG2, MIR9-1HG, TMEM130, SCN1A, XKR4, ELAVL4,
CHGB, CACNG7, GDAP1L1, STMN4, DCX, CTNNA2, GRIA4, RNFT2, CHRNB2, SNTG1, DPYSL5, FRRS1L, TMEM151B, RAB3C, SCG3, PCDH11X, KCNJ9, LHFPL4, GRIA2, CACNA1A, MAGI2, PTPN5, KCNQ2, PRMT8, ATP1B2,
SYT5, ZFR2, LRRTM4, RBFOX3, UNC79, SCN3B, UNC80, SLC24A2, FUT9, DGKB, CELF4, ZBTB8B, AP3B2, CELF5, ACTL6B, RIT2, NTRK3, DDX25, ATCAY, CALN1, PEX5L, MCF2L2, MYT1L, AMER3, AMER2,
UNC13A, SLC17A6, C2orf80, DISP2, SLITRK1, GABRB3, SEZ6, ELAVL3, SYT4, PAK3, TLCD3B, TNR, GRM3, NCAN, RIMS2, CAMKV, MAST1, SCRT1, ADCY2, MMD2, DPP6, KCNN1, ST8SIA3, SLC7A14, SRRM4,
CELF3
